# Fc gamma R-mediated phagocytosis

Organism: Homo sapiens
Source: miEAA, miRPathDB KEGG mature

microRNAs (53):
- hsa-miR-429
- hsa-miR-184
- hsa-miR-625-3p
- hsa-miR-29b-3p
- hsa-miR-200b-3p
- hsa-miR-195-5p
- hsa-miR-497-5p
- hsa-miR-125a-5p
- hsa-miR-132-3p
- hsa-miR-3151-3p
- hsa-miR-200c-3p
- hsa-miR-4643
- hsa-miR-5007-5p
- hsa-miR-34a-5p
- hsa-miR-143-3p
- hsa-miR-4260
- hsa-miR-8053
- hsa-miR-450a-2-3p
- hsa-miR-7-5p
- hsa-miR-550a-3p
- hsa-miR-6810-5p
- hsa-miR-5588-5p
- hsa-miR-98-5p
- hsa-miR-708-5p
- hsa-miR-585-3p
- hsa-miR-203a-3p
- hsa-miR-1268a
- hsa-miR-9-3p
- hsa-miR-4512
- hsa-miR-125b-5p
- hsa-miR-208b-3p
- hsa-miR-126-3p
- hsa-miR-29a-3p
- hsa-miR-5572
- hsa-miR-138-2-3p
- hsa-miR-2110
- hsa-miR-451a
- hsa-miR-424-5p
- hsa-miR-218-1-3p
- hsa-miR-6857-5p
- hsa-miR-4720-5p
- hsa-miR-1268b
- hsa-miR-448
- hsa-miR-6717-5p
- hsa-miR-214-3p
- hsa-miR-4799-3p
- hsa-miR-422a
- hsa-miR-3615
- hsa-miR-6875-5p
- hsa-miR-142-5p
- hsa-miR-15b-5p
- hsa-miR-425-3p
- hsa-miR-499a-5p
